Organism: Homo sapiens
Source: ChIP-Atlas target genes
Method: ChIP-seq peaks within 1 kb of the transcription start site, averaged over public experiments; at most 1,000 genes are listed

Genes ranked by mean peak score (1000):
MTRNR2L2, IQSEC3, NPAS4, MTRNR2L8, XKR7, CDK5RAP1, EEF1A1, RPS7, NBPF1, PEX3, ADAT2, STX16, DDX1, SOD2, MRPL44, POLR2J3, SERBP1, CCDC88A, SERP1, EIF2A, GOT2, MRPL21, IGHMBP2, FAM227B, DTWD1,
FAM120B, RANBP2, WTAP, MARCHF7, NDUFS3, KBTBD4, RPL10A, ATP5F1B, AAR2, HSPA5, ATP5F1E, HNRNPA0, ELL, RPS15, TOP1, RPL13, PSMD3, EIF4A3, IPO4, RPS15A, PSMF1, SCFD1, RPL8, ERCC4, TACO1,
MTF2, RPL37, SRSF2, PSMG4, SRSF11, EIF2S2, TRMU, LRRC59, MRPS31, JMJD1C, HECTD1, PLEKHM3, AURKAIP1, TRIP4, KLHL11, LDHA, METTL9, FITM2, HTR5A, NSFL1C, NME1-NME2, NME1, LATS1, PMPCA, ENTR1,
RBM12, CPNE1, NRL, ABCC6, DCAF10, SCAND1, ERLEC1, ASB3, WRNIP1, PCK2, ZNF398, TNPO1, NOTCH2NLA, CPSF6, MANBAL, STX18, GTF3C6, RPL35, ARPC5L, GADD45A, ANP32E, RPL36, ZMPSTE24, PKP4, BZW1,
HM13, ZSWIM7, TTC19, LONP2, ABCC11, TRA2B, H4C15, H4C14, THOC3, SRPK1, C2orf69, SMARCD2, RPLP1, EIF4G1, MOGS, ENO1, SLC35A3, LARP1, ERCC6L2, DUS1L, CCZ1B, UBXN2B, CELF1, ZNF425, EXOC2,
UBOX5, FASTKD5, PYURF, PIGY, NUCLEOLIN, HERC3, WASHC2C, MRPS35, NOL7, STEAP2, SNX17, EIF2B4, THUMPD2, MTIF2, GARS1, ARPP19, COPS7B, UFSP1, POLR2C, SECISBP2L, RHOB, CNBP, RPL6, RHOT2, HMGB1,
DDX19B, SETX, LRRC58, SET, MRPL40, HIRA, EGLN1, SNRPB, PET117, KAT14, DTD2, USP36, FBXW4, ARHGDIA, RUVBL1, NDUFAB1, WDR74, RPL12, LRSAM1, ADRM1, CFL2, AARS1, RSL1D1, RPL7A, MED22,
TEX10, MOB4, ZGPAT, ARFRP1, CMTR1, SMAD5, MRPS26, HSPD1, EIF4G2, ACSL3, COMMD1, DUS2, DDX28, PSMD7, RPL31, SYNCRIP, MFF, MSL2, HNRNPUL2, ANKAR, PDXDC1, HEATR5A, ZCCHC3, RPL5, HNRNPU,
EEFSEC, NOTCH2NLC, COQ9, CIAPIN1, HNRNPAB, RABGGTA, H4C12, H4C11, EEF1AKMT2, DPY19L4, UNC50, COA5, ZNF747, PCBP1, RPS3A, NAA20, GORASP2, RPS21, ZNF451, VHL, RPL27, RPS29, ZNF23, YWHAQ, MED23,
BLOC1S4, TAMM41, POLR2M, IDH3B, ZC3H6, KCTD3, MAPK14, ARF1, CCT4, PPP4C, ZNFX1, PSMA1, RPL21, RAD54L2, AGK, MRS2, PRRC2B, ERCC3, TEFM, DDIT4, KCTD5, GSPT1, EXOSC6, COPS6, NOTCH2,
ARL6IP1, ANAPC11, ALYREF, EEF2, RTF2, RGPD6, MAT2A, SLTM, WDR43, IMP3, CTNNB1, ALDOA, PA2G4, RPS6, KIAA1586, PCNA, PSMG1, MRPS5, ROMO1, NFS1, CYREN, COMMD7, CNOT2, TRMT61B, EIF5A,
SUPT7L, SLC4A1AP, TRIM27, PPP4R3A, SURF6, PLAA, IFT74, SACK1D, ATRN, MRPL3, SENP6, ASB6, RNF146, SNRPB2, RSRP1, DDT, UQCC6, PTBP1, RPS27A, CLHC1, PURA, UBE2D3, NFE2L2, SMC4, HEXB,
PHF3, COPS8, WDR27, C6orf120, DYNLT2, PIGF, ERMARD, CRIPT, TIGD1, RAB5IF, PSMD12, EIF4E2, LRRC37A3, FAM228B, SLC25A3, OGFR, PCID2, CUL4A, COMMD2, PIM1, SAR1B, RPS2, ATR, ZNF337, CDC27,
ETF1, SMG8, ADPGK, SLC30A5, MLLT10, ARPC2, SLC25A21, HSPA9, EPM2A, MAP3K4, TMEM242, STOML2, DNAJC10, TTLL4, ABL1, CCT8, FASTKD4, CPLX2, ATP1B3, WASL, INTS12, GSTCD, NME2, TSFM, PSMD14,
MAPK8IP3, AGO2, NCKIPSD, USPL1, KDM1A, RGPD8, RGPD5, TXNDC15, INPP1, MARK3, TMEM248, DRG2, SSH1, NDUFAF1, SLC38A1, PSMD6, EIF4EBP2, SMIM15, TRIAP1, HNRNPF, CALM2, TMEM68, TGS1, RAB14, OSER1,
GSN, TOR1A, RPS14, ABCD3, RPL38, VAPA, POLR2D, RPL22, TDP2, NOB1, ACOT13, APMAP, HERC4, FEM1B, TMED3, LRP6, CDT1, WDR45B, CGGBP1, RPL37A, RPL14, RMI1, HNRNPK, GCFC2, ZNF487,
SUGP1, MAU2, OTUD7B, NKIRAS1, NEK9, POLR3E, CPSF1, RNF114, ZNF76, WDFY1, TM9SF1, MED9, ANKRD46, ANKRD36, AHCYL1, PXT1, PPP4R3B, MAGEF1, KCTD20, RPS19, PEBP1, PPM1B, MFSD11, DYNC1H1, XPC,
LSM3, EIF4A2, ADPRS, PTPN1, AMZ2, G2E3, MIDEAS, ATXN7L2, TMEM14B, CCDC148, LTV1, ZNF593, RBBP6, PAXBP1, TMEM222, SOWAHC, SMARCA5, MKRN1, HIBCH, ERMP1, STAT1, RPS8, PUS1, AHI1, FBXO4,
EFTUD2, CEBPB, DNAAF19, MRM3, GLOD4, DNAJA2, RBM17, SLC44A1, PDXP, MTG1, RPTOR, GRPEL2, AHCTF1, AGO3, UQCRC1, TMEM230, IST1, ASNS, SND1, NOC4L, DDX51, WFDC3, TRIM25, EIF2B5, DNTTIP1,
RPS20, KHSRP, ACTN4, RPS13, RPL28, DTNBP1, NDUFC2-KCTD14, NDUFC2, ELOB, DEK, WAC, UBA2, NUF2, MANSC4, KLHL42, CSNK1A1, ZNF629, ZKSCAN2, SFT2D3, ZNF346, TOB2, NOTCH2NLB, EDC4, TMSB10, SH2B1,
CRLS1, BRF2, TBC1D31, PTBP3, DSTYK, ADAR, URGCP, UBALD1, IFT80, ZBTB35, SRP68, RAB18, UBR2, NCOA3, LMTK2, FBXO22, KIAA1958, SREBF2, TMEM41A, LOC100289561, BTBD1, ZNF3, NUP188, LAMTOR5, FOXK1,
DOLK, TSEN15, SLC7A6OS, SAFB2, SAFB, PRMT7, C8orf33, H3-3B, FRA10AC1, TIMCC, ZDHHC5, CLK1, ARPC1A, SCRIB, KDELR1, SNX27, CTPS1, TIGD6, HSP90AB1, HMGXB3, C1QBP, PDCD7, ACYP2, TM2D3, PKM,
PBRM1, HNRNPM, GNL3, RBM12B, PNN, METTL26, GTF3C4, DDX31, UBE2J2, MACROH2A1, DEAF1, TRDMT1, PTDSS1, MTERF3, RTN4, RPL27A, RPL23, PABPN1, UHMK1, TCF12, TSPAN10, SPEN, PHLDA3, NPLOC4, COX16,
PSMC5, POLG, PABPC1, ITGAV, FTSJ3, DSP, ZNF143, NSMAF, ALG1, ZSCAN30, TTC31, GTF3C3, CCDC142, ATP5IF1, MRPL39, GADD45GIP1, EXD2, C17orf75, MRTFB, SRSF1, LMNA, HASPIN, DDTL, SEC14L1, FLNB,
ATAD2B, ZNF786, USP47, UCHL5, RO60, NUP153, BPTF, NSD2, MTX2, NUFIP2, GOSR2, SLMAP, RNASEH1, HSPA1B, SSR3, SEC63, RBSN, NACA, UGDH, NT5C3A, NIPA2, EMC8, DDX41, COX4I1, AGBL3,
UNC119B, PFN1, ATIC, SLX9, SNRPD1, GEMIN4, ZNF212, MRPS34, EME2, SF3A3, FNBP4, CDKN2C, HNRNPA1, STK4, RPAP2, GLMN, PRDX2, ITGB1, TPI1, MDM4, SEC31A, RPS16, MRPL12, CRNKL1, CFAP61,
TMA16, SLC4A7, ARHGEF12, PDF, WASF2, VPS4A, DIDO1, ARF6, ITGB1BP1, H2AX, CPSF3, TSC22D2, RPS10-NUDT3, RPS10, MAP1LC3B, FBXO31, ATG2A, AGPS, RHEB, MRPS16, HDDC2, VWA8, RAD23B, HSPE1-MOB4, HSPE1,
CASC3, ADGRG6, SRRT, SELENOT, RPL36AL, PTGES3, MGAT2, NDUFAF5, ESF1, CAPRIN1, SUPT16H, RWDD1, RPS3, LUC7L2, FBXW2, RNF7, RANBP9, CLTC, CD55, KHDC4, JTB, ZNF638, RBBP4, PRMT3, POM121C,
EAPP, BICD2, POFUT1, PLAGL2, DBF4B, LSM11, ZNF282, PDRG1, LRRC57, HAUS2, DDX19A, CDC42SE1, TRMT2A, RANBP1, PANK2, BAG2, ZFR, POLR1F, NCBP3, KHDRBS1, DNAJC9, CSNK1G3, CRKL, ZNF746, SLC35B3,
USP40, HP1BP3, ZFYVE9, SSRP1, RAB37, MKLN1, HEXIM2, FEM1A, TRMT6, NAA60, MCM8, IPO13, SMIM26, GCN1, FERMT1, EXOC6B, CCNL1, ARIH1, YY1AP1, DYNLT2B, GRB2, DNAJC11, ZSCAN22, RBM28, L1CAM,
CCT5, ATPSCKMT, RPL24, PTEN, PRRC2A, KLLN, DDX5, BLTP3A, UBE3C, TCERG1, TRAF6, RUSC2, RAG1, NLE1, KLC1, G3BP1, STMP1, SMN2, SMN1, MTMR2, CELSR3, AP3S2, PELI1, NRIP1, MRPL4,
GMCL1, FNIP1, FZD6, XRN1, SYPL1, MON2, RPL18A, EIF3C, MOCS3, LSM14A, INKA2, EIF3CL, DPM1, DDX20, BUB3, TRIM11, MEF2A, RRN3, PARL, ITPRID2, ELP5, CTDNEP1, FAF1, ZNF721, TMEM214,
TIMM50, PIGG, ATP6V1C1, ASH1L, ZMYND19, PYCR2, MZT2B, GOPC, FLOT1, SEPTIN10, MAPKAPK5, DRG1, NUS1, LAMC1, B3GALNT2, SERF1B, SERF1A, NSD1, FUCA2, CUL1, CPPED1, AMMECR1L, YWHAB, WEE1, CSNK1D,
STRN3, AP4S1, USP19, TUFM, EPRS1, WDR82, TBL3, ERAP1, VCPKMT, CHGB, STAT3, CSNK2A1, UPF1, TBCA, ANKRD52, LSM8, FBXO38, DDX42, COX5B, CCDC47, ASCC3, ZSCAN9, ZNF335, ASNSD1, ASDURF,
TENT4B, GTF3C5, VRK2, UBN2, SMARCE1, KANSL3, AFTPH, XRN2, RIPK2, PPP1R35, PLD6, C10orf88, TTI1, TOR1B, SLC35F5, RPRD1B, POLR2J, OLA1, CDPF1, TPX2, PFKFB3, EPC1, CACYBP, PPAN-P2RY11, PPAN,
MYH9, AKIRIN2, TOMM5, POLR1B, NFKBIZ, SEC11A, IRF9, COX7C, TMEM127, CIAO1, CEP43, TMEM101, RINT1, POLR3G, MBLAC2, SHROOM1, MYH7B, GSS, SLC24A1, INTS14, AACS, VEGFA, RPL13A, SRSF10, NOM1,
MRPS30, LUC7L3, CIZ1, HINT3, FLYWCH2, TRPC4AP, MBD3, IDE, VPS28, TM9SF4, RBM45, MTDH, JPT1, TIPARP, POM121, MIF, MIA2, HSDL2-AS1, ZBTB9, TOP3B, AFG2B, MCM4, HNRNPD, VPS13B, TAF3,
GDI2, FKBP1A, YBEY, MCM3AP, REPIN1, FBXO33, CHORDC1, BRIX1, ATAD2, PRPF6, PRDM4, PDIA3, ZNF687, TUBB4B, RNMT, MIMS1, MICOS10-NBL1, MICOS10, GTF2H2C_2, DDX17, ATP2A2, ZNF84, ZNF326, RTEL1, LTBR,
LENG9, CEP350, ZBTB37, TMED7-TICAM2, TMED7, STXBP3, PDE12, RMND5A, PHOSPHO2, EIF3B, CFAP210, ALDH3A2, TOMM22, LRR1, GGA2, XPO1, SARAF, PTGFRN, ICE2, USP30, TPD52, PLAG1, DDX6, CHCHD7, SUZ12,
KDM2A, TMEM106B, TLK2, GMPS, BPNT2, ASF1A, FASTK, ENOSF1, PRMT5, LRRC47, ZBED5, UBE2D2, RPS5, CAND1, TXNDC5, HERPUD1, VPS25, SF3B5, KMT5C, HIBADH, ZC3H10, PGAM1, ZNF281, PSME3, FBXO11

Factor: KAT7 (lysine acetyltransferase 7)
